Organism: Xenopus tropicalis
Source: Alliance of Genome Resources disease annotations
Evidence codes: IEA electronic annotation

Associated genes (1):
- rpl10 (ribosomal protein L10): implicated via orthology, IEA based on RPL10 (Hsa)

Disease: syndromic X-linked mental retardation 35
A syndromic X-linked intellectual disability that has material basis in mutation in the RPL10 gene on chromosome Xq28.
Identifier: DOID:0080241
Synonyms: INTELLECTUAL DEVELOPMENTAL DISORDER, X-LINKED, SYNDROMIC 35; INTELLECTUAL DISABILITY, X-LINKED, SYNDROMIC, 35; MRXS35; syndromic X-linked intellectual developmental disorder 35; syndromic X-linked intellectual disability 35
Parent terms: is a syndromic X-linked intellectual disability; is a X-linked recessive disease
